# cellular response to nutrient

Organism: Mus musculus
Source: Gene Ontology annotations
Aspect: biological process
Evidence codes: IDA direct assay; IEA electronic annotation; IMP mutant phenotype; ISO sequence orthology

Any process that results in a change in state or activity of a cell (in terms of movement, secretion, enzyme production, gene expression, etc.) as a result of a nutrient stimulus.

Genes annotated directly (10):
- Pld1 (phospholipase D1): involved in, ISO
- Hal (histidine ammonia lyase): involved in, ISO; IEA
- Rps6kb1 (ribosomal protein S6 kinase B1): involved in, IEA; ISO
- Csnk1a1 (casein kinase 1, alpha 1): involved in, ISO
- Mtor (mechanistic target of rapamycin kinase): acts upstream of or within, ISO | involved in, IEA; ISO
- Lpl (lipoprotein lipase): involved in, IDA (occurs in liver) PMID:21986524
- Cdkn2b (cyclin dependent kinase inhibitor 2B): involved in, IEA
- Pdk2 (pyruvate dehydrogenase kinase, isoenzyme 2): involved in, IMP PMID:22360721
- Scd4 (stearoyl-coenzyme A desaturase 4): involved in, IDA PMID:12815040
- Xbp1 (X-box binding protein 1): involved in, IDA PMID:20348926

Further genes annotated to more specific terms (31):
Casr, Cdon, Col1a1, Cyp24a1, Cyp27b1, Fes, Folr1, Folr2, Gas6, Gdap1, Gprin3, Kdm6a, Lep, Mat2a, Mdm2, Ncoa1, Ncoa3, Nfe2l2, Nprl2, Pdia3, Penk, Phex, Pim1, Postn, Prmt1,
Rraga, Samtor, Sfrp1, Srf, Ubr5, Vdr

Identifier: GO:0031670
Parent terms: is a response to nutrient; is a cellular response to nutrient levels; is a cellular response to chemical stimulus
Child terms with annotated genes: carbon catabolite regulation of transcription (2); cellular response to methionine (7); cellular response to vitamin (23)
